Organism: Homo sapiens
Source: miEAA, GO Annotations indirect mature

microRNAs (97):
hsa-let-7e-5p, hsa-let-7i-5p, hsa-miR-1-3p, hsa-miR-10a-3p, hsa-miR-1273h-5p, hsa-miR-1277-5p, hsa-miR-128-3p, hsa-miR-129-5p, hsa-miR-1305, hsa-miR-130b-3p, hsa-miR-130b-5p, hsa-miR-133a-3p, hsa-miR-148b-3p, hsa-miR-149-3p, hsa-miR-18b-5p, hsa-miR-190a-3p, hsa-miR-190a-5p, hsa-miR-190b-5p, hsa-miR-199a-3p, hsa-miR-211-3p, hsa-miR-214-5p, hsa-miR-223-5p, hsa-miR-24-3p, hsa-miR-26a-5p, hsa-miR-26b-5p,
hsa-miR-27a-3p, hsa-miR-28-5p, hsa-miR-297, hsa-miR-299-3p, hsa-miR-29a-3p, hsa-miR-302a-5p, hsa-miR-3065-5p, hsa-miR-30b-3p, hsa-miR-30c-1-3p, hsa-miR-30c-2-3p, hsa-miR-3122, hsa-miR-3197, hsa-miR-335-5p, hsa-miR-3689a-3p, hsa-miR-3689b-3p, hsa-miR-3689c, hsa-miR-3689d, hsa-miR-377-5p, hsa-miR-3913-5p, hsa-miR-3929, hsa-miR-421, hsa-miR-4273, hsa-miR-4284, hsa-miR-4478, hsa-miR-450a-1-3p,
hsa-miR-455-3p, hsa-miR-4649-3p, hsa-miR-4662a-3p, hsa-miR-4711-3p, hsa-miR-4728-5p, hsa-miR-4753-3p, hsa-miR-483-3p, hsa-miR-485-5p, hsa-miR-5011-5p, hsa-miR-505-3p, hsa-miR-539-5p, hsa-miR-567, hsa-miR-574-5p, hsa-miR-576-5p, hsa-miR-603, hsa-miR-6086, hsa-miR-6134, hsa-miR-6499-3p, hsa-miR-6513-5p, hsa-miR-6514-3p, hsa-miR-6516-5p, hsa-miR-665, hsa-miR-6739-3p, hsa-miR-6765-5p, hsa-miR-6771-3p,
hsa-miR-6779-5p, hsa-miR-6780a-5p, hsa-miR-6785-5p, hsa-miR-6788-5p, hsa-miR-6799-5p, hsa-miR-6811-3p, hsa-miR-6840-3p, hsa-miR-6847-3p, hsa-miR-6851-5p, hsa-miR-6867-5p, hsa-miR-6880-5p, hsa-miR-6883-5p, hsa-miR-6884-5p, hsa-miR-7106-5p, hsa-miR-7156-5p, hsa-miR-7159-5p, hsa-miR-7160-5p, hsa-miR-7847-3p, hsa-miR-7977, hsa-miR-887-5p, hsa-miR-9-5p, hsa-miR-98-5p

microRNA set: positive regulation of glycoprotein biosynthetic process (GO:0010560)
